response to pheromone triggering conjugation with cellular fusion
Aspergillus nidulans FGSC A4, Gene Ontology annotations

Any process that results in a change in state or activity of a cell or an organism (in terms of movement, secretion, enzyme production, gene expression, etc.) as a result of a pheromone stimulus that positively regulates the process of conjugation with cellular fusion. An example of this process is found in Saccharomyces cerevisiae.

Identifier: GO:0000749
Parent terms: is a cellular response to pheromone
Regulates: positively regulates conjugation with cellular fusion
Aspect: biological process
Evidence codes: IEA electronic annotation

Genes annotated directly (1):
- ste20: involved in, IEA
